# THERAPEUTIC HORMONE

Organism: Homo sapiens
Source: DGIdb

Targets (44):
- HMOX2 (heme oxygenase 2): NCI
- SSTR2 (somatostatin receptor 2): NCI
- EIF2B1 (eukaryotic translation initiation factor 2B subunit alpha): NCI
- TNF (tumor necrosis factor): NCI
- TDO2 (tryptophan 2,3-dioxygenase): NCI
- CSF2 (colony stimulating factor 2): NCI
- TFF2 (trefoil factor 2): NCI
- AQP9 (aquaporin 9): NCI
- ACADM (acyl-CoA dehydrogenase medium chain): NCI
- CYP3A7 (cytochrome P450 family 3 subfamily A member 7): NCI
- TNFRSF11B (TNF receptor superfamily member 11b): NCI
- TBP (TATA-box binding protein): NCI
- MT1H (metallothionein 1H): NCI
- HYAL2 (hyaluronidase 2): NCI
- ABCG4 (ATP binding cassette subfamily G member 4): NCI
- AMH (anti-Mullerian hormone): NCI
- DBI (diazepam binding inhibitor, acyl-CoA binding protein): NCI
- NR5A1 (nuclear receptor subfamily 5 group A member 1): NCI
- NPPC (natriuretic peptide C): NCI
- LIPA (lipase A, lysosomal acid type): NCI
- NOP2 (NOP2 nucleolar protein): NCI
- CTSL (cathepsin L): NCI
- KCNA5 (potassium voltage-gated channel subfamily A member 5): NCI
- PIP (prolactin induced protein): NCI
- PTGDS (prostaglandin D2 synthase): NCI
- CYP27A1 (cytochrome P450 family 27 subfamily A member 1): NCI
- SRY (sex determining region Y): NCI
- ATP7A (ATPase copper transporting alpha): NCI
- BGLAP (bone gamma-carboxyglutamate protein): NCI
- SLC6A4 (solute carrier family 6 member 4): NCI
- LIF (LIF interleukin 6 family cytokine): NCI
- SLC2A4 (solute carrier family 2 member 4): NCI
- ANPEP (alanyl aminopeptidase, membrane): NCI
- DDIT3 (DNA damage inducible transcript 3): NCI
- BDNF (brain derived neurotrophic factor): NCI
- SLCO1A2 (solute carrier organic anion transporter family member 1A2): NCI
- IGFBP1 (insulin like growth factor binding protein 1): NCI
- E2F1 (E2F transcription factor 1): NCI
- EMP2 (epithelial membrane protein 2): NCI
- IL2RA (interleukin 2 receptor subunit alpha): NCI
- H19 (H19 imprinted maternally expressed transcript): NCI
- BRCA1 (BRCA1 DNA repair associated): NCI
- TFAP2A (transcription factor AP-2 alpha): NCI
- HMOX1 (heme oxygenase 1): NCI
